ERGIC3 (Homo sapiens): relations recorded in MSigDB transcription factor motif sets

ERGIC3 has its expression controlled by EGR1; EGR2; EGR3; EGR4; HNF4A; MAZ; NRF1; SP1.